Transcription factor: TBX4 (T-box transcription factor 4)
Species: Homo sapiens
Database: ChEA3 tissue library, lymphatic
Content: genes co-expressed with the factor in samples of this tissue

Co-expressed genes (300):
CYCSP32, MTNR1B, AC062016.2, RP11-109M19.4, RP11-142L1.3, RP4-673D20.5, NDUFA8P1, RP11-378G13.2, SDHDP2, RPL26P35, IFNA5, MKI67P1, AC016894.1, RP11-883G10.1, AP000662.9, KLF3P1, AANAT, MYL12BP2, PXT1, IGKV1D-16, RP5-1073F15.1, ARFGEF2, RP11-807E13.2, CTB-10G5.1, RP11-544M22.3,
TRAJ17, RP11-417N10.5, AC006195.2, RP11-491H9.4, MIPEPP1, TUBB4BP2, EIF2S2P5, RP11-573M3.3, TRAJ30, RBBP8P1, RP11-428L21.2, RPS4XP14, KRT8P34, AC010522.1, CHST10, AP001258.5, HMGN1P36, RP1-223H12.5, RP11-212D19.5, CTD-2623N2.3, NONOP2, CLN6, AL590762.11, LTV1P1, RPL34P6,
RP3-342P20.2, POU5F1P6, FAM228A, ARHGAP19-SLIT1, PPM1D, RP11-829H16.5, RPL23AP35, RP11-77K12.7, AC013267.1, UBE2CP2, PIWIL2, ZNF519P4, RPS20P15, UPF3AP3, BNIP3P27, CTBP2P4, CYCSP55, RP11-684B2.3, RP11-46H11.2, RP4-631H13.6, RP11-708L7.9, TRAJ4, PSMD10P1, FAM197Y6, GS1-124K5.10,
RP11-383F6.1, ART1, FAM221B, RP3-391O22.3, OR52U1P, MTND3P1, RP11-314N13.10, RP11-792A8.3, MYL7, RP11-96O20.4, RPS3P2, CTBP2P6, PRMT8, AL355480.2, RPS17P5, NUBP1, RP11-588L15.1, GAPDHP62, RP11-300D11.3, RP11-545M17.2, NECAP1, AL132640.1, CTD-3116E22.6, ENPP7P8, SUN3,
EBAG9P1, MTND4P23, RP11-718B12.5, GDPD4, RPL35P2, RAB7B, PTH2R, STX8P1, TMED11P, AC011742.3, PLSCR2, CADM4, SNRPGP4, BCLAF1P2, TRAJ8, BCL2L12, CH17-60O17.11, IGHVII-44-2D, RP11-29H23.5, OR8S1, RP11-420K14.3, RP11-1109M24.14, CYP2B7P, RP11-114G11.3, CTC-308K20.4,
RPL12P18, NUCLEOLINP1, CTD-2349B8.1, MAPK6P3, RP11-478C6.4, CLEC9A, RP11-423E7.1, CTHRC1P1, AMT, AC079248.1, CTC-512J12.7, LHX4, GIT1, RP11-383J24.2, HNRNPA1P3, FTLP10, RP11-182I10.1, CDH10, SMTNL1, RP5-837O21.2, RP1-27O5.3, OR10AE1P, FRMD7, RP11-668G10.2, CHRNB3,
GPR25, RP11-428G5.7, PPP1R13B, CRYGS, RP11-406H23.5, SKIC2, RBMY2FP, AMBN, NDUFB8P2, TRAJ10, CTB-20D2.1, RP11-267N12.2, RP1-37M3.8, RP11-692M12.5, DNAI3, NDUFB5P1, ZG16, MGAT4EP, RHOT1, SAXO4, FITM1, VRTN, PABPC1P3, RP11-30L15.4, RP4-604A21.1,
RP11-322D14.1, RP11-15P13.1, ZNF284, FOXI3, AL353662.1, IGKV3D-20, AGGF1P8, PNLIPP1, CLDN20, HMGN1P3, RPS15AP10, DCT, CNBD2, CEP192, MTCO2P2, AC107081.1, COX7CP1, SLC18A1, TPM4P1, ZNF365, ASLP1, FZD10, OFCC1, CCDC62, SETP6,
PAIP1P1, PABPC1L2A, SLC22A9, CNTN6, NSRP1P1, IGKV1D-27, OR7E128P, FAM197Y2, AC008522.1, SRSF12, C11orf87, OR7A17, FOXF1, ALOX12P1, P2RX3, MEGF11, AC138645.1, RP11-368M16.3, AC008746.5, GJB2, CT55, RP11-92K2.2, IGSF9B, GH1, RP11-401N16.2,
HMX3, SHISAL1, PSG3, GLIS3, RP11-253I19.4, C10orf95, TDRD12, DPPA3, RPL7AP10, FAM9B, TRAJ3, SLC60A1, CTC-435M10.3, HSF5, PABPC1P1, AL022397.1, FNDC3CP, AC073657.1, RP11-167N24.3, RLIMP1, HMGB1P14, AL645728.1, RP3-468K18.6, AL596220.1, CARINH,
HNRNPA3P15, ZBTB21, RP11-166O4.4, PPIEL, AK3P3, RP1-272E8.1, MTATP8P2, RP11-438J1.1, SERPINB7, KCTD18, RP11-712B9.6, CTD-2262B20.1, TRIM71, RP13-130D24.1, RP3-437C15.1, RPL7P41, TMEM179B, OCLM, MAMLD1, AKR1D1, AC092933.4, ZFP69B, RP3-453I5.2, ATP13A3, FAM197Y8,
ZSCAN10, AF165138.7, AKR1B10P2, VILL, ACRBP, ECT2L, SDCBPP1, PANO1, KRT8P46, AMD1P4, RP11-457M11.6, CHRNB1, ZNF92, AL356289.1, HNRNPA1P53, RP11-483G21.3, OGDH, RP11-807C20.2, RP11-308D16.2, ZIK1P1, TMPPE, VWA3B, RAPSN, EIF4A2P2, ZNF416
